# Eruptive xanthomas

Organism: Homo sapiens
Source: Human Phenotype Ontology gene annotations

Eruptive xanthomas are yellow-orange-to-red-brown papules that are often surrounded by an erythematous halo. They appear in crops on the buttocks, extensor surfaces of the extremities, and flexural creases. Acutely, variable amounts of pruritus and pain occur.

Genes with this phenotype in their diseases (4):
- APOC2 (apolipoprotein C2): familial apolipoprotein C-II deficiency (OMIM:207750, 1/10)
- LPL (lipoprotein lipase): familial lipoprotein lipase deficiency (OMIM:238600, 1/1)
- APOE (apolipoprotein E): Dysbetalipoproteinemia (ORPHA:412, frequent)
- LIPC (lipase C, hepatic type): hyperlipidemia due to hepatic triglyceride lipase deficiency (OMIM:614025, 1/3); Hyperlipidemia due to hepatic triacylglycerol lipase deficiency (ORPHA:140905, very frequent)

Genes in whose patients this phenotype was looked for and not seen (1):
- GPIHBP1 (glycosylphosphatidylinositol anchored high density lipoprotein binding protein 1): hyperlipoproteinemia, type 1D (OMIM:615947, 0/1)

Identifier: HP:0001013
Parent terms: is a Xanthomatosis
